# NEUROG2-AS1

Organism: Homo sapiens
Source: Enrichr library lncHUB lncRNA Co-Expression
Set type: genes whose expression correlates most with the named gene across public RNA-seq samples
Resource: https://amp.pharm.mssm.edu/lnchub/

Genes (100):
FAM222A, JAKMIP1, PARD6A, NSG2, SYP, MAP6, CACNA2D3, ATP1A3, BEX1, PPFIA3, CHGB, SYT4, NEXMIF, REEP2, NDUFA11, AKAIN1, LRRC73, CYB561, PCBP3, FBLL1, YPEL4, TLX2, INSM2, CHRNA3, KCNH5,
SHISA8, COX4I2, TCEAL7, PROKR1, GNG4, EMC9, SCGB1D1, SUGP1, DRD2, MDP1, KIAA1614, PCYOX1L, SCG2, RAB3C, MARCHF11, FIMP1, SEZ6L2, DBH, CRYBB2, RET, ST8SIA3, TMEM179, PHOX2B, FAIM2, ATP2B3,
RUNDC3A, CELF4, CELF3, DISP2, SCN3B, HNRNPUL2-BSCL2, CIART, CYP4X1, RIIAD1, B4GAT1, TMIE, TMEM63C, DYNC1I1, CAMK2N2, BEGAIN, SLC18A2, SCG5, TH, APLP1, FBXO10, L1CAM, EGFLAM, DIABLO, SKOR1, VWA5B2,
INA, MAB21L1, SRRM3, TTC8, RIMBP2, NEUROG2, TPBGL, SLC10A4, RIPPLY2, LIN7B, PRCD, RPS6KL1, MARCHF4, BSCL2, NAP1L5, CHGA, HSDL1, CPLX2, MESP2, CDK5R2, HAND2, SHF, TMEM130, DLK1, B3GNT4
